female germ-line stem cell population maintenance (GO:0036099)
Drosophila melanogaster, FlyEnrichr library GO Biological Process 2018

Set type: genes annotated to a Gene Ontology biological process

Genes (24):
- AdipoR (Adiponectin receptor)
- AGO1 (Argonaute-1)
- alien (alien)
- ball (ballchen)
- bru1 (bruno 1)
- CSN1b (COP9 signalosome subunit 1b)
- CSN3 (COP9 signalosome subunit 3)
- CSN4 (COP9 signalosome subunit 4)
- CSN5 (COP9 signalosome subunit 5)
- CSN6 (COP9 signalosome subunit 6)
- CSN7 (COP9 signalosome subunit 7)
- dpp (decapentaplegic)
- enok (enoki mushroom)
- fng (fringe)
- foxo (forkhead box, sub-group O)
- gbb (glass bottom boat)
- Hrb98DE (Heterogeneous nuclear ribonucleoprotein at 98DE)
- mxt (mextli)
- N (Notch)
- Nedd8 (Nedd8 ubiquitin like modifier)
- Parg (Poly(ADP-ribose) glycohydrolase)
- shg (shotgun)
- stwl (stonewall)
- Tif-IA (Tif-IA)
